Phenotype: resistance to chemicals: increased (sodium dihydrogen arsenate)
Species: Saccharomyces cerevisiae S288C
Database: Saccharomyces Genome Database phenotype annotations
Parent terms: is a resistance to chemicals: increased

Genes whose perturbation gives this phenotype (1):
- ARR2 (Arr2p): overexpression, classical genetics PMID:9234670
